Relations of Homo sapiens NT5DC2 in MSigDB transcription factor motif sets, through Pathway Commons

NT5DC2 has its expression controlled by HIF1A; KLF12; MSX1; NHLH1; NRF1; PCBP1; VDR.